Gene set: fyn
Organism: Homo sapiens
Source: Harmonizome dataset Phosphosite Textmining Biological Term Annotations
Set type: biological term
Association: protein-biological term associations by occurrence of biological term in abstracts of publications describing phosphosite on protein
Measurement: association by text-mining
FYN proto-oncogene, Src family tyrosine kinase. This gene is a member of the protein-tyrosine kinase oncogene family. It encodes a membrane-associated tyrosine kinase that has been implicated in the control of cell growth. The protein associates with the p85 subunit of phosphatidylinositol 3-kinase and interacts with the fyn-binding protein. Alternatively spliced transcript variants encoding distinct isoforms exist. [provided by RefSeq, Jul 2008] (NCBI Entrez Gene Database, 2534)

Genes (141):
ABL1, ACACA, ACACB, ACP1, ADAM15, ADD2, AGAP2, AKT1, ANTXR1, ANTXR2, APP, ARHGAP33, BCR, CAV1, CBL, CD226, CD3E, CD5, CDK5, CLIC5, CNN1, CNN3, CREB1, CRMP1, CSF1R,
CSK, CTLA4, CTNNB1, CTNND1, CTTN, CYTH1, DAB1, DCBLD2, DCC, DLG2, DLG4, DPYSL2, DPYSL3, EGFR, EIF4EBP1, EPHA4, EPHA8, EPHB3, EZR, FCGR2A, FCGR2B, FCGR2C, FLOT1, FLOT2, FLT4,
FYN, G3BP1, GABRG2, GRB10, GRIN2B, GSK3B, GUCY1B1, H3-3A, HAVCR1, IKBKG, ITCH, ITGB4, ITPR1, JAK2, JUN, KCNB1, KDR, KIRREL1, KIT, LAT, LCK, LEPR, LMTK1, MAG, MAP2,
MAPK1, MAPK14, MAPK3, MAPK8, MAPK9, MAPT, MBP, MED28, MET, MYL12B, NFE2L2, NFKBIA, NMT1, NPHS1, NYAP2, PAG1, PDGFRB, PDIA3, PDPK1, PECAM1, PLCG1, PLCG2, PLD2, PPARG, PPP1R12A,
PRKAA2, PRKAR2A, PRKCD, PRKD1, PROM1, PTK2, PTK2B, PTPN11, PTPRA, PTPRB, PTPRH, PTPRO, PTPRT, PXN, RPS6KA3, RPS6KB1, SCN2A, SCN5A, SHC1, SKAP1, SKAP2, SLAMF1, SNCA, SRC, STAT3,
STAT5A, STK11, SYK, SYN1, TERT, TGFB1I1, TOM1L1, TRIM28, TRIO, TRPC3, TRPC4, TRPC6, WAS, WASF2, YES1, ZAP70
